microRNA set: Pygb
Species: Mus musculus
Database: miEAA, miRTarBase mature

microRNAs (1):
- mmu-miR-324-3p
